Organism: Bos taurus
Source: Gene Ontology annotations
Aspect: biological process
Evidence codes: ISS sequence or structural similarity

Genes annotated directly (1):
- CXADR (CXADR Ig-like cell adhesion molecule): involved in, ISS

GO term: primordial germ cell migration
The orderly movement of a cell specialized to produce haploid gametes through the embryo from its site of production to the place where the gonads will form.
Identifier: GO:0008354
Synonyms: embryonic germ cell migration
Parent terms: is a cell migration; part of gamete generation
